Sporobolomyces salmonicolor: curated Gene Ontology annotations
Source: UniProt-GOA
Evidence codes: IDA direct assay

alcohol dehydrogenase (NADP+) activity (molecular function, GO:0008106)
- Q9UUN9 (Aldehyde reductase 2): enables, IDA PMID:10583966
- ARI (Aldehyde reductase 1): enables, IDA PMID:1633196; enables, IDA PMID:8779568
